Relations of Homo sapiens KCNA1 in curated interaction databases, through Pathway Commons

KCNA1 interacts with APOL2 (IntAct/BioGRID) [PMID 32296183]; CNTNAP1 (BioGRID) [PMID 14592966]; CNTNAP2 (HPRD) [PMID 10624965]; DLG1 (HPRD) [PMID 7477295]; DLG4 (IntAct/BioGRID/HPRD) [PMID 11937501, 12435606]; DOLK (IntAct/BioGRID) [PMID 32296183]; FCER1G (BioGRID) [PMID 32296183]; GPR152 (IntAct/BioGRID) [PMID 32296183]; GPR42 (IntAct/BioGRID) [PMID 32296183]; IER3IP1 (IntAct/BioGRID) [PMID 32296183]; JAGN1 (IntAct/BioGRID) [PMID 32296183]; KCNA10 (IntAct/BioGRID) [PMID 32296183]; KCNA2 (BioGRID/HPRD) [PMID 10428084, 10428758, 10624965]; KCNA3 (IntAct/BioGRID) [PMID 10428084, 32296183]; KCNA4 (BioGRID) [PMID 10428084]; KCNAB2 (HPRD) [PMID 10624965]; KCNE4 (HPRD) [PMID 12944270]; KCNRG (BioGRID) [PMID 19968958]; MAL (IntAct/BioGRID) [PMID 32296183]; PRKD2 (BioGRID) [PMID 30652415]; RTN4 (BioGRID) [PMID 14592966]; SGTA (IntAct/BioGRID) [PMID 32296183]; TMEM14B (IntAct/BioGRID) [PMID 32296183]; TMEM86A (IntAct/BioGRID) [PMID 32296183].
KCNA1 is in a complex with CNTNAP1 (CORUM) [PMID 14592966]; KCNA2 (CORUM) [PMID 11086297, 14592966]; KCNAB2 (CORUM) [PMID 11086297]; RTN4 (CORUM) [PMID 14592966].